Organism: Rattus norvegicus
Source: Alliance of Genome Resources disease annotations
Evidence codes: IAGP association of genotype and phenotype; IDA direct assay; IEA electronic annotation; IEP expression pattern; IMP mutant phenotype

Associated genes (97):
- Acacb (acetyl-CoA carboxylase beta): implicated, IDA PMID:16485039
- Nlrp3 (NLR family, pyrin domain containing 3): marker via orthology, IEA based on NLRP3 (Hsa)
- Tm6sf2 (transmembrane 6 superfamily member 2): implicated via orthology, IEA based on tm6sf2b (Dre)
- Apoa1 (apolipoprotein A1): marker, IEP PMID:30231880
- Adk (adenosine kinase): implicated via orthology, IEA based on Adk (Mmu)
- Cps1 (carbamoyl-phosphate synthase 1): marker, IEP PMID:20347174
- Apoe (apolipoprotein E): implicated, IMP PMID:29459263
- Cd163 (CD163 molecule): marker via orthology, IEA based on CD163 (Hsa)
- Hadhb (hydroxyacyl-CoA dehydrogenase trifunctional multienzyme complex subunit beta): implicated via orthology, IEA based on Mtpβ (Dme)
- Cpe (carboxypeptidase E): marker via orthology, IEA based on CPE (Hsa)
- Ins2 (insulin 2): marker via orthology, IEA based on INS (Hsa)
- Adipoq (adiponectin, C1Q and collagen domain containing): marker via orthology, IEA based on ADIPOQ (Hsa) | marker, IEP PMID:17006986
- Htr2b (5-hydroxytryptamine receptor 2B): implicated via orthology, IEA based on HTR2B (Hsa)
- Nr3c2 (nuclear receptor subfamily 3, group C, member 2): marker, IEP PMID:30298849
- Insr (insulin receptor): implicated, IMP PMID:30642871 | marker, IEP PMID:22546076; IEP PMID:25160038
- Acox1 (acyl-CoA oxidase 1): marker, IEP PMID:30298849
- Ppargc1a (PPARG coactivator 1 alpha): implicated, IDA PMID:23274094 | marker, IEP PMID:22521344
- Dgat2 (diacylglycerol O-acyltransferase 2): implicated, IMP PMID:17526931
- Txn1 (thioredoxin 1): marker, IEP PMID:18578693
- Il13ra2 (interleukin 13 receptor subunit alpha 2): implicated, IMP PMID:18802068
- Mfn2 (mitofusin 2): marker, IEP PMID:24663492
- Pdgfc (platelet derived growth factor C): implicated via orthology, IEA based on PDGFC (Hsa)
- Mir22 (microRNA 22): marker via orthology, IEA based on MIR22 (Hsa)
- Mc4r (melanocortin 4 receptor): implicated via orthology, IEA based on Mc4r (Mmu)
- Nqo1 (NAD(P)H quinone dehydrogenase 1): marker, IEP PMID:17721935
- Apob (apolipoprotein B): marker, IEP PMID:17203948
- Abca1 (ATP binding cassette subfamily A member 1): marker, IEP PMID:15995177
- Il18 (interleukin 18): implicated, IDA PMID:19084941
- Htr2a (5-hydroxytryptamine receptor 2A): implicated via orthology, IEA based on HTR2A (Hsa)
- Gpt (glutamic--pyruvic transaminase): marker via orthology, IEA based on GPT (Hsa)
- Tm6sf1 (transmembrane 6 superfamily member 1): implicated via orthology, IEA based on tm6sf2b (Dre)
- Mir224 (microRNA 224): marker via orthology, IEA based on MIR224 (Hsa) | marker, IEP PMID:25386083
- Trappc11 (trafficking protein particle complex subunit 11): implicated via orthology, IEA based on trappc11 (Dre)
- Hfe (homeostatic iron regulator): implicated via orthology, IEA based on HFE (Hsa)
- G6pc1 (glucose-6-phosphatase catalytic subunit 1): marker, IEP PMID:29534506
- Slc27a4 (solute carrier family 27 member 4): marker, IEP PMID:16248953
- Socs1 (suppressor of cytokine signaling 1): implicated via orthology, IEA based on socs1a (Dre)
- Otc (ornithine transcarbamylase): marker, IEP PMID:18823438
- Adipor2 (adiponectin receptor 2): marker, IEP PMID:19076162; IEP PMID:30225267
- Hadha (hydroxyacyl-CoA dehydrogenase trifunctional multienzyme complex subunit alpha): implicated via orthology, IEA based on HADHA (Hsa), Mtpα (Dme)
- Ucp2 (uncoupling protein 2): marker, IEP PMID:21114362
- Fis1 (fission, mitochondrial 1): marker, IEP PMID:24663492
- Pycard (PYD and CARD domain containing): marker via orthology, IEA based on PYCARD (Hsa)
- Pten (phosphatase and tensin homolog): marker, IEP PMID:18166358 | marker via orthology, IEA based on PTEN (Hsa) | implicated via orthology, IEA based on Pten (Mmu)
- Lrp6 (LDL receptor related protein 6): implicated via orthology, IEA based on Lrp6 (Mmu)
- Acaca (acetyl-CoA carboxylase alpha): implicated, IDA PMID:16485039
- Nfkb1 (nuclear factor kappa B subunit 1): implicated, IDA PMID:21643627
- Ggt1 (gamma-glutamyltransferase 1): marker via orthology, IEA based on GGT1 (Hsa)
- Ldlr (low density lipoprotein receptor): implicated, IMP PMID:29459263; IMP (Ldlr<em1Dlli>) PMID:29459263 | implicated via orthology, IEA based on Ldlr (Mmu)
- Suox (sulfite oxidase): marker, IEP PMID:15144217
- Ptgs2 (prostaglandin-endoperoxide synthase 2): implicated, IMP PMID:21643627
- Cdipt (CDP-diacylglycerol--inositol 3-phosphatidyltransferase): implicated via orthology, IEA based on cdipt (Dre)
- Ins1 (insulin 1): marker via orthology, IEA based on INS (Hsa)
- Plau (plasminogen activator, urokinase): implicated via orthology, IEA based on Plau (Mmu)
- Ikbkg (inhibitor of nuclear factor kappa B kinase regulatory subunit gamma): implicated via orthology, IEA based on Ikbkg (Mmu)
- Il10 (interleukin 10): marker, IEP PMID:18267346
- Mthfr (methylenetetrahydrofolate reductase): implicated via orthology, IEA based on MTHFR (Hsa)
- Sirt1 (sirtuin 1): implicated via orthology, IEA based on Sirt1 (Mmu)
- Gck (glucokinase): implicated, IDA PMID:22925001
- Lep (leptin): marker, IEP PMID:28281237 | marker via orthology, IEA based on LEP (Hsa) | implicated via orthology, IEA based on Lep (Mmu)
- Cers4 (ceramide synthase 4): implicated via orthology, IEA based on LAG1 (Sce)
- Cat (catalase): marker, IEP PMID:21452373
- Pnpla3 (patatin like domain 3, 1-acylglycerol-3-phosphate O-acyltransferase): implicated via orthology, IEA based on PNPLA3 (Hsa)
- Opa1 (OPA1, mitochondrial dynamin like GTPase): marker, IEP PMID:24663492
- Hspa5 (heat shock protein family A (Hsp70) member 5): marker, IEP PMID:23647685
- Pparg (peroxisome proliferator-activated receptor gamma): marker, IEP PMID:15112352; IEP PMID:30298849
- Abcc3 (ATP binding cassette subfamily C member 3): marker, IEP PMID:17640958
- Glp1r (glucagon-like peptide 1 receptor): implicated, IMP PMID:35618993; IMP (Glp1r<em3Mcwi>) PMID:35618993
- Prkcd (protein kinase C, delta): implicated via orthology, IEA based on PRKCD (Hsa)
- Insig1 (insulin induced gene 1): marker, IEP PMID:15096598
- Nox4 (NADPH oxidase 4): marker, IEP PMID:30298849
- Akt1 (AKT serine/threonine kinase 1): marker, IEP PMID:25160038
- Il1b (interleukin 1 beta): marker via orthology, IEA based on IL1B (Hsa) | marker, IEP PMID:17436085
- Fgfr1 (Fibroblast growth factor receptor 1): marker via orthology, IEA based on FGFR1 (Hsa)
- Adrb2 (adrenoceptor beta 2): implicated via orthology, IEA based on ADRB2 (Hsa)
- Shc1 (SHC adaptor protein 1): marker via orthology, IEA based on SHC1 (Hsa)
- Ahcy (adenosylhomocysteinase): implicated via orthology, IEA based on ahcy (Dre)
- Gpx1 (glutathione peroxidase 1): marker, IEP PMID:30298849
- Cers2 (ceramide synthase 2): implicated via orthology, IEA based on LAG1 (Sce)
- Cers3 (ceramide synthase 3): implicated via orthology, IEA based on LAG1 (Sce)
- Il6 (interleukin 6): implicated, IAGP PMID:19076162
- Cyp2e1 (cytochrome P450, family 2, subfamily e, polypeptide 1): implicated via orthology, IEA based on CYP2E1 (Hsa) | marker, IEP PMID:19404342
- Ctsb (cathepsin B): marker, IEP PMID:18452148
- Fgf21 (fibroblast growth factor 21): marker via orthology, IEA based on FGF21 (Hsa)
- Cers6 (ceramide synthase 6): implicated via orthology, IEA based on LAG1 (Sce)
- Cxcl10 (C-X-C motif chemokine ligand 10): marker via orthology, IEA based on CXCL10 (Hsa)
- Ppara (peroxisome proliferator activated receptor alpha): marker, IEP PMID:16393287 | marker via orthology, IEA based on PPARA (Hsa)
- Sec63 (SEC63 protein translocation regulator): implicated via orthology, IEA based on sec63 (Dre)
- Slco1a4 (solute carrier organic anion transporter family, member 1a4): marker, IEP PMID:16139386
- Mttp (microsomal triglyceride transfer protein): marker via orthology, IEA based on MTTP (Hsa)
- Cers5 (ceramide synthase 5): implicated via orthology, IEA based on LAG1 (Sce)
- Abcc2 (ATP binding cassette subfamily C member 2): marker, IEP PMID:16139386
- Alpl (alkaline phosphatase, biomineralization associated): marker via orthology, IEA based on ALPL (Hsa)
- Rela (RELA proto-oncogene, NF-kB subunit): implicated, IDA PMID:21643627
- Ccl5 (C-C motif chemokine ligand 5): marker via orthology, IEA based on CCL5 (Hsa)
- Vdr (vitamin D receptor): implicated via orthology, IEA based on VDR (Hsa)
- Lgals3 (galectin 3): implicated via orthology, IEA based on Lgals3 (Mmu)

Further genes annotated to more specific terms (162):
Abcb1a, Abcb1b, Abcg5, Abcg8, Acadm, Acadvl, Acer3, Aco1, Actb, Adamts13, Adra2a, Adrb3, Alb, Aldh1l2, Aldh2, Amfr, Ar, Arrb2, Atg12, Atg5, Atg7, Atp5f1a, Azgp1, Becn1, Bhmt,
Birc3, Bnip3l, C3, Ca3, Ccl12, Ccl2, Ccr2, Cd14, Cd68, Chit1, Cldn1, Col1a1, Cpt1a, Crp, Cyp27a1, Cyp7a1, Ezh2, Fasn, Fkbp5, Foxo1, Fto, G6pd, Gpam, Gpbar1, Gpt2,
Gsr, Gstk1, Hamp, Hmgcr, Hp, Icam1, Ide, Ifgga2l1, Ifna12l, Ifna4, Ifna4l1, Ifna5, Igf1, Igf1r, Igfbp7, Il13, Il1rn, Irf5, Irs1, Irs2, Jak2, Kif12, Klf5, Krt18, Lbp,
Lepr, LOC120103158, LOC120103159, LOC120103160, LOC120103161, LOC120103162, Lpl, Mapk8, Mir122, Mir155, Mir20a, Mir21, Mir221, Mir222, Mir223, Mir34a, Mlxipl, Mlycd, Nampt, Nfe2l2, Ngf, Nos2, Nr1h3, Nr1h4, Nts,
Nwd1, Ocln, Pck1, Pdgfrb, Pemt, Pgrmc1, Phyh, Pink1, Pklr, Pla2g7, Plin1, Plin2, Plin5, Pon2, Ppargc1b, Ppdpf, Prkn, Psmd7, Rarres2, Ren, Retn, Ripk3, Samm50, Scarb1, Scd,
Serpine1, Serpinf1, Sidt2, Sirt2, Sirt3, Sirt4, Sirt6, Slc22a4, Slc22a5, Slc27a1, Smad4, Sod1, Sod2, Sphk2, Srebf1, Srebf2, Stat3, Stat4, Tfrc, Tg, Tgfb1, Timp1, Tjp1, Tlr2, Tlr4,
Tlr9, Tnf, Txnip, Ubd, Ube2a, Ube2b, Ubr1, Ubr2, Ulk1, Vwf, Xbp1, Zmpste24

Disease: steatotic liver disease
A lipid storage disease characterized by the accumulation of large vacuoles of triglyceride fat in at least 5% of hepatocytes.
Identifier: DOID:9452
Synonyms: fatty change of liver; fatty liver; fatty liver disease; hepatic lipidosis; hepatic steatosis; hepatosteatosis
Parent terms: is a liver disease; is a lipid storage disease
Child terms with annotated genes: metabolic dysfunction and alcohol associated liver disease (42); metabolic dysfunction-associated steatotic liver disease (184); Reye syndrome (2)
